Organism: Gallus gallus
Source: miEAA, miRBase Cluster precursor

microRNAs (2):
- gga-mir-122-1
- gga-mir-12294

microRNA set: chrZ 761121 768982
